Organism: Homo sapiens
Source: ChEA3 tissue library, innate immunity
Content: genes co-expressed with the factor in samples of this tissue

Co-expressed genes (300):
WDR35, BRD3, GRIPAP1, RGS17, JAKMIP3, AIF1L, FAM234B, CELSR3, PCDHAC2, GNAZ, LNPK, CASC3, TSPYL3, MTA3, RWDD4, SPECC1L, SHANK2, SNCB, GRIK3, PLEKHB1, ZNF74, SLC30A9, ACSS3, SPATA6, CCDC85C,
HLTF, MYO16, FBXW8, AGAP2, SULT1C4, FAM199X, PPP1R12B, SEMA4F, DPP10, RUNDC3B, ENOX1, AP2B1, MYT1L, TUNAR, PPP2R2C, DZIP3, IFT81, SCHIP1, RP3-403A15.5, RAB40A, CSMD2, TMEM8B, MTCL3, WNT7A, AGL,
LDLRAD4, KIF3A, HMGN1, TTLL7, PAAF1, PCMTD2, SPSB4, KIAA1549, TTC3, PIK3C2B, RNF182, ADCYAP1R1, RUNX1T1, ABI2, SYT1, MATR3, USP22, NOVA2, SV2A, DYNC1LI2, FNBP1L, PPFIA2, ADGRA3, ARFGEF3, OBSCN,
GPM6B, KIF21A, CTNND2, ZIC1, SCD5, ST8SIA1, PNMA2, MAP6, TCAF1, LMX1B, SEMA6A, SOX11, RP11-382A20.3, KIAA0408, RBFOX2, THSD7A, NEBL, VANGL2, KCNC2, FAM171A1, NMNAT2, MAPK10, CDH2, SRGAP3, FGF11,
IRX2, NPAS3, HTATSF1, RCOR2, SLC25A4, EXOC6, CHL1, DCLK2, NOVA1, PFN2, POU3F3, UNC13A, STOX2, B3GALNT1, PCDH10, GOLGA2P10, TUBB2B, ADGRB3, NUDT3, GPRASP3, FEZ1, PTPRD, RFX4, EBF2, MYH10,
NAPB, GRIA3, ANK2, DCX, ATCAY, CASD1, RCN2, MAP2, SPTBN1, PLCXD3, POU3F2, MAP9, MYEF2, PIP4K2B, NREP, PLEKHG1, TMOD2, ZNF660, CCDC102B, KIF5C, PAX3, MAGI1, SLC35F1, SNAP91, CASTOR3P,
EN1, PAK3, DCLK1, TMEM178B, GRIA4, CBX1, CRMP1, ARK2C, RBFOX1, POU4F1, ADCY2, SMOC2, CACNA2D1, LRRC7, DZIP1, AKAP11, ROBO2, MSL1, CD24, KIAA1549L, CASK, NFIA, ST8SIA2, TMTC4, SOBP,
IL17RD, ARHGAP35, ELAVL2, POU3F4, RAB3C, ZNF536, ATP1A3, DLG2, NUDT11, DENND2A, SERTAD4, GRIA2, DDAH1, SCRN3, ARHGAP21, ZNF608, WNT3, DACH1, NAP1L1, GPRASP1, KIF5A, KIF26B, FIBIN, NAP1L3, WNK3,
TMEFF1, EBF3, ASXL3, MORN4, NTM, GNG2, CXADR, ENO2, AKAP6, PDZRN3, TMEM35A, SOX9, GPM6A, NOL4, ARHGEF25, GRIA1, ZIC4, ZIC2, DLG5, CADPS, PRR36, PGAP1, AUTS2, NEUROD6, CNTNAP3B,
PPP1R3C, CRB2, SOX1, SMARCC2, DPYSL3, TMEM132C, RGMB, NFIB, KCNQ2, CNTN4, AGAP1, ZNF711, TUB, TMEM151B, ATRX, ADGRL3, PGAP4, LRRC55, TJP1, MN1, AP3B2, ADCY1, SEPTIN7, LARP6, TRIM2,
ADGRL2, NRXN1, IGDCC4, PEG3, MPPED2, ZNF606, NR2F2, ROBO1, MAGI3, CPLX2, NEO1, SCN3B, NCAN, SLC17A6, SIX2, CFDP1, SHC3, FZD3, SLAIN1, CSRNP3, NLGN4X, NDFIP1, ABAT, NDRG4, PPP2R2B,
MAP1B, DLG3, SDK1, PAM, KLC1, NINL, RAB6B, PSIP1, NCAM2, SYT11, NSG2, MAGEF1, SORBS1, MBOAT2, ZNF532, TRIM9, NADK2, BNIP3, CNTN1, REEP1, KLHDC8A, EFNB3, PARD3B, FHOD3, ASAP3

Transcription factor: ZNF248 (zinc finger protein 248)
